ionotropic glutamate receptor complex
Homo sapiens, Harmonizome dataset GO Cellular Component Annotations 2015

A multimeric assembly of four or five subunits which form a structure with an extracellular N-terminus and a large loop that together form the ligand binding domain. The C-terminus is intracellular. The ionotropic glutamate receptor complex itself acts as a ligand-gated ion channel; on binding glutamate, charged ions pass through a channel in the center of the receptor complex. (Gene Ontology, GO_0008328)

Link: http://amigo.geneontology.org/amigo/term/GO:0008328
Set type: cellular component

Genes (50):
DLG2, EPS8, SHISA6, CACNG3, GRIN1, DLG3, OLFM3, GRIK2, GRIN3B, SACM1L, GRIN3A, GRIA1, OLFM1, VWC2L, NETO2, GRIN2A, NETO1, DLG4, CPT1C, GRIN2C, SHISA9, GRIK1, CACNG7, OLFM2, SHANK1,
GRID1, ABHD6, SHANK2, NLGN1, LRRTM4, GRIK3, GRIN2B, ABHD12, GRIK4, CACNG4, CACNG2, GRIK5, VWC2, CNIH3, PTK2B, GRIA2, GRIN2D, CNIH2, GRIA3, PORCN, CACNG8, GRIA4, CACNG5, DLG1, GRID2
